# adenine deaminase activity

Organism: Dictyostelium discoideum
Source: Gene Ontology annotations
Aspect: molecular function
Evidence codes: ISS sequence or structural similarity

Catalysis of the reaction: adenine + H+ + H2O = hypoxanthine + NH4+.

Genes annotated directly (1):
- ada (adenosine deaminase): enables, ISS

Identifier: GO:0000034
Parent terms: is a hydrolase activity, acting on carbon-nitrogen (but not peptide) bonds, in cyclic amidines; is a deaminase activity
